Organism: Drosophila melanogaster
Source: Alliance of Genome Resources disease annotations
Evidence codes: IEA electronic annotation

Associated genes (1):
- CG1103 (uncharacterized protein): implicated via orthology, IEA based on CLRN2 (Hsa)

Disease: autosomal recessive nonsyndromic deafness 117
An autosomal recessive nonsyndromic deafness characterized by bilateral moderate-to-profound sensorineural deafness with onset in early childhood that has material basis in homozygous mutation in the CLRN2 gene on chromosome 4p15.
Identifier: DOID:0070671
Synonyms: autosomal recessive deafness 117; CLRN2-RELATED CONDITION; DFNB117; HEARING LOSS, AUTOSOMAL RECESSIVE 117
Parent terms: is a autosomal recessive nonsyndromic deafness
